Disease: intellectual disability-hyperkinetic movement-truncal ataxia syndrome
Species: Homo sapiens
Database: GenCC gene-disease validity submissions
Identifier: MONDO:0018243

Genes (1):
- TRAPPC11 (trafficking protein particle complex subunit 11): supportive (autosomal recessive, Orphanet) PMID:23830518
